Curated Gene Ontology annotations of one organism
Evidence codes: ISS sequence or structural similarity

NADH dehydrogenase (ubiquinone) activity (molecular function, GO:0008137)
- MT-ND4L (NADH-ubiquinone oxidoreductase chain 4L): enables, ISS

mitochondrial inner membrane (cellular component, GO:0005743)
- MT-ND4L: located in, ISS

respiratory chain complex I (cellular component, GO:0045271)
- MT-ND4L: part of, ISS

Organism: Nyctomys sumichrasti
